isolated microphthalmia 6
Homo sapiens, GenCC gene-disease validity submissions

Identifier: MONDO:0013293

Genes (1):
- PRSS56 (serine protease 56): strong (autosomal recessive, Labcorp Genetics (formerly Invitae)) PMID:153056 PMID:21397065; definitive (autosomal recessive, G2P) PMID:19526372 PMID:21397065; strong (autosomal recessive, PanelApp Australia) PMID:21532570 PMID:23127749; definitive (autosomal recessive, ClinGen) PMID:21397065 PMID:21532570
